zeaxanthin catabolic process
Homo sapiens, Gene Ontology annotations

The chemical reactions and pathways resulting in the breakdown of zeaxanthin.

Identifier: GO:1901826
Synonyms: zeaxanthin breakdown; zeaxanthin catabolism; zeaxanthin degradation
Parent terms: is a xanthophyll catabolic process
Aspect: biological process
Evidence codes: ISS sequence or structural similarity

Genes annotated directly (1):
- BCO2 (beta-carotene oxygenase 2): involved in, ISS
